# PMC5843664-41467 2018 3121 MOESM6 ESM.xlsx-T PX1 up-GeneSymbol

Organism: Homo sapiens
Source: Enrichr library Rummagene signatures
Set type: gene sets mined from supplementary tables of open-access papers
Resource: https://rummagene.com/

Labelled up (578):
AAAS, AASDHPPT, AATF, ABCF2, ABCF2-H2BK1, ABCF3, ACOT7, ADGRG1, ADNP, AGMAT, AKAP8, AKT1S1, ALYREF, ANAPC1, ANAPC5, ANAPC7, ANKLE2, ANKRD17, APP, ARHGAP35, ARHGEF40, ARMC6, ARRB2, ASH2L, ATAD2,
ATE1, ATF7IP, ATG16L1, AUP1, BAG2, BAZ1B, BCAS2, BCCIP, BIRC6, BMS1, BOD1L1, BOP1, BRD2, BRD4, BTAF1, BYSL, CAD, CASP2, CCDC12, CCDC124, CCDC51, CCDC86, CCDC9, CD2BP2, CDC123,
CDC40, CDC42EP4, CDC5L, CDC73, CDCP1, CDH17, CDK1, CDK2, CDK4, CDK9, CDYL, CEBPZ, CEP170B, CFDP1, CHAMP1, CHTOP, CIZ1, CLDN7, CLNS1A, CLPB, CLPX, CLUH, CMTR1, CNOT3, COIL,
COL5A1, COLGALT1, COQ8B, CPOX, CPSF3, CSTF1, CSTF2, CTDP1, CTR9, CWC27, CYP27A1, DAPK3, DCAF11, DCP1A, DCTPP1, DCUN1D5, DDX18, DDX20, DDX21, DDX27, DDX41, DDX47, DDX5, DDX50, DDX51,
DDX56, DHX16, DHX30, DIDO1, DIS3, DNAJB12, DNAJC2, DNAJC7, DNMT1, DNTTIP2, DOHH, DRG1, DTNBP1, EBNA1BP2, EED, EGLN1, EHMT1, EHMT2, EIF2AK2, EIF2D, EIF4ENIF1, ELF1, EMG1, ENG, EPCAM,
EPS8, ERAL1, ESAM, ESF1, EVPL, EXOSC10, EXOSC2, EXOSC3, EXOSC6, EYA3, FAM50A, FANCI, FASTKD5, FBLIM1, FBXL18, FEN1, FHL3, FHOD1, FKBP10, FKBP9, FMR1, FOXK1, FOXRED1, FTSJ3, FXR1,
FXR2, G3BP1, GALNS, GATAD2A, GEMIN5, GGH, GIGYF2, GINS4, GLA, GMPS, GNE, GNL2, GNL3, GPAA1, GPATCH8, GPKOW, GPRC5A, GRB7, GRN, GRWD1, GSDME, GTF2B, GTF2F1, GTF2F2, GTF3C2,
GTF3C3, GTF3C5, GTPBP10, GTPBP4, HAT1, HEATR3, HEXIM1, HMBS, HMCES, HMGB3, HPF1, HPS6, HSF1, HSPA14, HSPBP1, HSPH1, IFI30, IGF2BP3, IGFBP7, IMPDH2, INTS11, INTS13, INTS2, INTS6, INTS8,
IPO4, IRAK1, IREB2, IRF2BP2, ITGAX, ITPRID2, IVNS1ABP, JMJD6, KAT7, KDM1A, KLHDC4, KPNA2, KRT17, LACTB2, LARP4, LARP4B, LARP7, LAS1L, LIG1, LIG3, LPCAT1, LRPAP1, LRWD1, LSG1, LSM12,
LSM4, LSM7, LTBP2, LTBP3, LUZP1, MAGED2, MAP4K4, MAPKAPK2, MBD3, MCAT, MCM2, MCM3, MCM4, MCM5, MCM6, MCM7, MCMBP, MDK, MED24, MED4, MEPCE, METTL1, METTL3, MGME1, MGMT,
MID1, MIPEP, MISP, MKI67, MNAT1, MOCS3, MPHOSPH10, MPHOSPH8, MRPL22, MRPL24, MRPL3, MRPL41, MRPL58, MRPL9, MRPS24, MRPS28, MRTO4, MSH6, MTA1, MTA2, MTHFD1L, MTUS1, MUC13, MVB12A, MYO1B,
NAA25, NAA30, NAA50, NASP, NAT10, NBN, NCAPD2, NCAPG, NCK1, NCOR1, NDC80, NDUFAF7, NELFA, NELFE, NEU1, NFATC2IP, NFKB2, NFKBIB, NGDN, NHP2, NIFK, NIP7, NKRF, NLE1, NME7,
NOC2L, NOC3L, NOL10, NOL11, NOL6, NOL9, NOLC1, NOP14, NOP2, NOSIP, NRDC, NSL1, NSUN2, NTMT1, NUDCD1, NUFIP2, NUP153, NUP214, NUP37, NUP50, NVL, ORC3, OSBPL2, P3H1, P4HA1,
P4HA2, PAG1, PAK1IP1, PAPOLA, PATL1, PBRM1, PCID2, PCM1, PCNA, PCNP, PDCD11, PDGFRB, PEX5, PFDN5, PGAM5, PGP, PHACTR4, PHF6, PIGT, PIH1D1, PIK3AP1, PIK3C2A, PLBD1, PLIN2, PLOD1,
PLOD2, PLOD3, PNO1, PNPT1, POFUT1, POLD1, POLD2, POLD3, POLE3, POLR1A, POLR1B, POLR1C, POLR1F, POLR1G, POLR2H, PPFIA1, PPID, PPIE, PPIG, PPIL4, PPP1R10, PPP1R14B, PPP1R8, PPP4R2, PQBP1,
PRCC, PRIM2, PRORP, PRPF3, PRRC2C, PSME3, PTDSS1, PTPN2, PTRHD1, PUM1, PUM3, PUS7, PWP1, PXDN, PYCR2, QTRT1, RAB11FIP1, RAE1, RANBP9, RAPH1, RAVER1, RB1, RBM10, RBM12, RBM19,
RBM22, RBM26, RBM27, RBM3, RBM39, RCC1, RCL1, RCN3, REEP3, REPIN1, RFC1, RFC2, RFC3, RFC4, RFX5, RIF1, RIOX2, RNASEH2A, RNASEH2C, RNF114, RNF126, RNF20, RNF40, RNMT, RPAP3,
RPL38, RPP30, RPP40, RPRD1A, RPRD1B, RPRD2, RRM1, RRM2, RRP12, RRP1B, RRP8, RRP9, RRS1, RSF1, RTKN, SAP18, SBNO1, SENP3, SERPINB5, SERPINH1, SF3A2, SF3B5, SH3PXD2B, SHMT2, SHOC2,
SLC1A5, SLC27A2, SLC30A1, SLC4A1AP, SMARCC1, SMC2, SMC4, SMC6, SMCHD1, SMNDC1, SMU1, SNRPB2, SNRPD2, SNW1, SNX8, SOWAHC, SPARC, SPNS1, SRPK1, STAU1, SUGP2, SUGT1, SUPT16H, SUPT6H, TAF10,
TAF15, TBCE, TBL3, TCERG1, TDRKH, TERF2, TEX10, TFB2M, TFCP2, TFIP11, TFRC, THOC1, THOC3, THOC5, THOC6, THOC7, TIA1, TIMM13, TIMP1, TNIK, TOMM34, TOMM5, TOP1, TOP2A, TPRG1L,
TRAF2, TRAFD1, TRIM24, TRIM33, TRIM56, TRIP13, TRMT10C, TRMT5, TRMT6, TRUB1, TSR1, TSSC4, TTI1, TXLNG, TXNDC9, UAP1L1, UBAP2, UBAP2L, UBE2H, UBE2Q1, UBL4A, UBL7, UBQLN4, UBR5, UBR7,
UBTF, USP11, USP39, USP8, UTP14A, UTP14C, UTP15, UTP20, UTP25, UTP3, UTP4, UTP6, VARS2, VBP1, VCPIP1, VIL1, VRK1, WAPL, WASL, WBP11, WDR12, WDR18, WDR26, WDR3, WDR4,
WDR43, WDR46, WDR70, WDR75, WTAP, XAB2, XPO5, XRCC1, XRCC4, XRN2, YBX1, YJU2, YME1L1, YTHDF3, ZBTB7A, ZC3H11A, ZC3H11B, ZC3H13, ZC3H14, ZFR, ZMYM3, ZNF326, ZNF622, ZNF638, ZNF830,
ZNFX1, ZPR1, ZRANB2

Study: PMC5843664
